Disease: hypoparathyroidism-deafness-renal disease syndrome
Species: Saccharomyces cerevisiae S288C
Database: Alliance of Genome Resources disease annotations
Description: A chromosomal deletion syndrome that is characterized by autosomal dominant inheritance of hypoparathyroidism, sensorineural deafness and progressive renal failure and that has material basis in chromosome deletion that results in haploinsufficiency of the GATA3 gene on chromosome 10p14.
Identifier: DOID:0060878
Synonyms: Barakat syndrome; GATA3-RELATED CONDITION; HDR; HDRS; HDR syndrome; hypoparathyroidism, sensorineural deafness, and renal disease
Parent terms: is a chromosomal deletion syndrome; is a sensorineural hearing loss; is a hypoparathyroidism; is a nephrosis
Evidence codes: IEA electronic annotation

Associated genes (2):
- GAT1 (Gat1p): implicated via orthology, IEA based on GATA3 (Hsa), Gata3 (Mmu)
- GZF3 (Gzf3p): implicated via orthology, IEA based on GATA3 (Hsa), Gata3 (Mmu)
